Trimeresurus gracilis: curated Gene Ontology annotations
Source: UniProt-GOA
Evidence codes: IDA direct assay; NAS non-traceable author statement; TAS traceable author statement

extracellular region (cellular component, GO:0005576)
- A8E2V8 (Acidic phospholipase A2 Tgc-E6): located in, TAS PMID:22115990

host extracellular region (cellular component, GO:0043655)
- A8E2V8: located in, TAS PMID:22115990

A2-type glycerophospholipase activity (molecular function, GO:0004623)
- A8E2V8: enables, IDA PMID:22115990

calcium ion binding (molecular function, GO:0005509)
- A8E2V8: enables, NAS PMID:22115990

lipid catabolic process (biological process, GO:0016042)
- A8E2V8: involved in, IDA PMID:22115990

phospholipid metabolic process (biological process, GO:0006644)
- A8E2V8: involved in, IDA PMID:22115990

venom-mediated suppression of platelet aggregation (biological process, GO:0044477)
- A8E2V8: involved in, IDA in interaction with taxon 9606 PMID:22115990
